Organism: Homo sapiens
Source: DIANA-TarBase v9

Targets supported by HITS-CLIP (317):
ACAT2 ACOT7 ADAM10 ADGRF5 ADK AFF1 AFF4 AGAP1 AHCTF1 AK6 AKAP11 AKAP9 ALG2 ANGPTL2 ANKRD50 ANLN ANTXR1 AP3D1 APP ARF4 ARHGEF12 ARHGEF6 ARHGEF7 ARMC8 ASAP3
ASPH ASXL2 ATXN10 ATXN2L ATXN7L3B BCAR1 BCL2L2 BCL9L BIRC2 BIRC6 BMAL2 BTBD10 BTG3 C7orf25 CAMSAP2 CCDC24 CCT8 CDC42BPA CDC42SE2 CEP192 CEP70 CHUK CKAP5 CLTC CNN3
COL4A1 COL6A2 COPZ2 CSE1L CTR9 DAAM1 DCTN4 DDX42 DDX46 DDX51 DDX52 DIDO1 DNAJA1 DNAJC13 DNAJC15 DOCK1 DST ECT2 EEF1AKMT1 EIF5B ELAPOR1 EMC2 ENOSF1 ENSG00000198211 ENSG00000256646
ENSG00000260342 ENSG00000285238 ENSG00000285542 ENSG00000288640 ENSG00000289690 ENSG00000290315 EPAS1 EPG5 ETFA ETV1 EXPH5 EZR FAM120B FAT4 FBN1 FBN2 FCHSD2 FDX1 FHIP2A FMNL2 FNDC3A FOXO3 FRMD4A FRYL FUBP1
G6PD GABPB2 GALNT1 GAN GATA3 GBF1 GPBP1 GPD1L GRHL2 HELZ HERC4 HMGCS1 HNRNPD HOMER1 IFT54 IGF2BP3 IGF2R IK IKZF2 ILF3 IMMT INO80C INTS1 INTS6 IPO7
IQGAP1 IRF2BP2 IRF6 ITPR1 ITPRID2 KCNK17 KCTD20 KIF14 KIF18A KIZ KLHL22 KMT2C LAMC2 LANCL1 LANCL2 LARP4B LIMCH1 LMNB1 LONRF1 LRP8 LRRC8A LSM14B LTN1 MACF1 MACROH2A1
MAML1 MAP3K1 MAP3K2 MAP4K4 MARK2 MAT2A MATR3 MBTPS1 MCM4 MEPCE METTL5 MFF MON2 MRPL10 MSMO1 MTCL2 MTHFD1 MYL6 MYLIP NADK2 NAPB NAXD NBR1 NCAM1 NCOA5
NCOA6 NDUFAF4 NEDD4 NEDD9 NKAPD1 NOG NOP2 NOTCH1 NOTCH2 NPAS2 NR1D2 NR4A3 NUP210L NUP98 OBI1 OGT OXSR1 PACS1 PAK2 PANK2 PCDH18 PCLO PCM1 PCMTD2 PDCD5
PDCD6IP PDE3B PEX13 PEX26 PGGHG PHACTR1 PHF12 PHLDB2 PHYKPL PIKFYVE PKNOX1 PNN POLE4 PPP1R13B PPP1R9A PPP2R3C PPP3CA PPT1 PREPL PRTG PSMF1 PTPN12 QARS1 R3HDM4 RAB1A
RAB8B RABL6 RAP1GDS1 RAPH1 RBM23 RBM33 RBM5 RBM6 RCOR1 REPS1 REV3L RFFL RIMS4 RNF13 RPE RPL13 RPRD1A RPS10 RPS10-NUDT3 RSF1 RSPRY1 RUFY3 SALL4 SCN8A SEPHS1
SEPHS2 SF3B3 SFXN1 SLC30A9 SLC35A3 SLC49A4 SLC4A2 SMARCC1 SNAP29 SPAG9 SPAST SPDL1 SPRYD3 SPTBN1 SRP68 SRPK1 STK32B SUPV3L1 SYBU SYNJ1 SYTL5 TAF1B TBL1XR1 TET2 TICRR
TJP1 TLK1 TM2D2 TM9SF2 TMED8 TMEM69 TMEM9B TMTC1 TMTC2 TNKS2 TNPO1 TNRC6B TOMM20 TRIB2 TRIM33 TRIP12 TRMT11 TTC21B TTI1 UBE2V1 UCHL3 USO1 USP7 VANGL1 VPS50
WAPL WDR47 WIPF2 XPNPEP1 XPO5 XPR1 XYLT2 YARS1 YLPM1 YTHDC2 ZC3H11A ZFC3H1 ZMYM4 ZNF618 ZSWIM6 ZWILCH ZYX

Targets supported by HITS-CLIP, PAR-CLIP (110):
- ACTR3 (actin related protein 3)
- ADCY3 (adenylate cyclase 3)
- ADNP (activity dependent neuroprotector homeobox)
- ANKRD17 (ankyrin repeat domain 17)
- ANP32A (acidic nuclear phosphoprotein 32 family member A)
- APLP2 (amyloid beta precursor like protein 2)
- ARGLU1 (arginine and glutamate rich 1)
- ARL6IP1 (ARL6 interacting reticulophagy regulator 1)
- ASAP1 (ArfGAP with SH3 domain, ankyrin repeat and PH domain 1)
- ASH1L (ASH1 like histone lysine methyltransferase)
- ATAD2 (ATPase family AAA domain containing 2)
- ATP2B1 (ATPase plasma membrane Ca2+ transporting 1)
- ATP5F1B (ATP synthase F1 subunit beta)
- ATP6V1H (ATPase H+ transporting V1 subunit H)
- BCL2L1 (BCL2 like 1)
- BICRAL (BICRA like chromatin remodeling complex associated protein)
- BNIP3L (BCL2 interacting protein 3 like)
- CBX3 (chromobox 3)
- CBX4 (chromobox 4)
- CDH1 (cadherin 1)
- CDK12 (cyclin dependent kinase 12)
- CEP350 (centrosomal protein 350)
- CHD6 (chromodomain helicase DNA binding protein 6)
- CIRBP (cold inducible RNA binding protein)
- CNOT1 (CCR4-NOT transcription complex subunit 1)
- CPSF6 (cleavage and polyadenylation specific factor 6)
- CSNK1D (casein kinase 1 delta)
- DEK (DEK proto-oncogene)
- DHX15 (DEAH-box helicase 15)
- DIAPH1 (diaphanous related formin 1)
- DYNC1H1 (dynein cytoplasmic 1 heavy chain 1)
- EDC4 (enhancer of mRNA decapping 4)
- EIF4G1 (eukaryotic translation initiation factor 4 gamma 1)
- EP300 (EP300 lysine acetyltransferase)
- EZH2 (enhancer of zeste 2 polycomb repressive complex 2 subunit)
- FN1 (fibronectin 1)
- FNBP4 (formin binding protein 4)
- FRS2 (fibroblast growth factor receptor substrate 2)
- GOLGA4 (golgin A4)
- GPHN (gephyrin)
- HECTD1 (HECT domain E3 ubiquitin protein ligase 1)
- HERC1 (HECT and RLD domain containing E3 ubiquitin protein ligase family member 1)
- HNRNPA2B1 (heterogeneous nuclear ribonucleoprotein A2/B1)
- HNRNPF (heterogeneous nuclear ribonucleoprotein F)
- HNRNPUL1 (heterogeneous nuclear ribonucleoprotein U like 1)
- HUWE1 (HECT, UBA and WWE domain containing E3 ubiquitin protein ligase 1)
- IFRD1 (interferon related developmental regulator 1)
- ITGA2 (integrin subunit alpha 2)
- JAK1 (Janus kinase 1)
- JUN (Jun proto-oncogene, AP-1 transcription factor subunit)
- KANSL1 (KAT8 regulatory NSL complex subunit 1)
- KIF5B (kinesin family member 5B)
- KMT2A (lysine methyltransferase 2A)
- KRAS (KRas proto-oncogene, GTPase)
- MBD2 (methyl-CpG binding domain protein 2)
- MED13 (mediator complex subunit 13)
- MLEC (malectin)
- MTA2 (metastasis associated 1 family member 2)
- NF1 (neurofibromin 1)
- NUP155 (nucleoporin 155)
- ODC1 (ornithine decarboxylase 1)
- PA2G4 (proliferation-associated 2G4)
- PBRM1 (polybromo 1)
- PCBP1 (poly(rC) binding protein 1)
- PDS5A (PDS5 cohesin associated factor A)
- PEDS1-UBE2V1 (PEDS1-UBE2V1 readthrough)
- PHF6 (PHD finger protein 6)
- PLEC (plectin)
- POGZ (pogo transposable element derived with ZNF domain)
- PPP2R5E (protein phosphatase 2 regulatory subunit B'epsilon)
- PPP6R3 (protein phosphatase 6 regulatory subunit 3)
- PRPF19 (pre-mRNA processing factor 19)
- PRPF8 (pre-mRNA processing factor 8)
- PRRC2A (proline rich coiled-coil 2A)
- PRRC2C (proline rich coiled-coil 2C)
- PSMA7 (proteasome 20S subunit alpha 7)
- PSMC2 (proteasome 26S subunit, ATPase 2)
- PSMD11 (proteasome 26S subunit, non-ATPase 11)
- QRICH1 (glutamine rich 1)
- RAC1 (Rac family small GTPase 1)
- RAD21 (RAD21 cohesin complex component)
- RAD51AP1 (RAD51 associated protein 1)
- RAI1 (retinoic acid induced 1)
- RBM3 (RNA binding motif protein 3)
- RCC1 (regulator of chromosome condensation 1)
- RLIM (ring finger protein, LIM domain interacting)
- RPL11 (ribosomal protein L11)
- RPLP0 (ribosomal protein lateral stalk subunit P0)
- RPN1 (ribophorin I)
- SF3B1 (splicing factor 3b subunit 1)
- SIPA1L1 (signal induced proliferation associated 1 like 1)
- SP1 (Sp1 transcription factor)
- SUB1 (SUB1 regulator of transcription)
- SUPT16H (SPT16 homolog, facilitates chromatin remodeling subunit)
- SYNCRIP (synaptotagmin binding cytoplasmic RNA interacting protein)
- TANC2 (tetratricopeptide repeat, ankyrin repeat and coiled-coil containing 2)
- TAOK1 (TAO kinase 1)
- TARDBP (TAR DNA binding protein)
- TMED2 (transmembrane p24 trafficking protein 2)
- TNRC6C (trinucleotide repeat containing adaptor 6C)
- TP53BP2 (tumor protein p53 binding protein 2)
- TPT1 (tumor protein, translationally-controlled 1)
- TRIO (trio Rho guanine nucleotide exchange factor)
- UBE3A (ubiquitin protein ligase E3A)
- UBR5 (ubiquitin protein ligase E3 component n-recognin 5)
- WAC (WW domain containing adaptor with coiled-coil)
- YWHAB (tyrosine 3-monooxygenase/tryptophan 5-monooxygenase activation protein beta)
- ZBED6 (zinc finger BED-type containing 6)
- ZNF207 (zinc finger protein 207)
- ZZEF1 (zinc finger ZZ-type and EF-hand domain containing 1)

Targets supported by PAR-CLIP (847):
TGFBR2, RALGAPB, PLOD3, CLUH, FKBP1A, MBNL1, PSMC5, FNDC3B, LDB1, CLU, STARD3, CAMK1D, EIF3B, RAP2B, ANKRD11, ZNF487, SMG5, PKP4, TMED4, BRD4, PRRC2B, HIPK3, CHD2, RANBP6, CLK2,
RPF1, PM20D2, TUFM, NELFCD, CREBBP, USP38, ZBTB5, NSD1, ATR, RBBP6, WASHC4, PABPC1, NSUN4, NXF1, SESN3, SNRPD1, STIP1, ESYT1, SMC1A, CWC25, CASP8AP2, ZFX, ABR, G3BP2, CPLX2,
GNS, TAF3, SRRT, UBA1, NECAP2, RTN3, MSL1, DDX17, SEC13, HEBP2, MRPL3, MYO7B, BNIP2, SLC38A2, HELLS, EIF3M, RNF40, EBNA1BP2, CEP97, TMPPE, MYNN, MARCHF8, CLIC1, NRBP1, PHGDH,
PRUNE1, SEMA6A, SNRNP40, PTPRK, VWA3B, TMEM248, TPX2, RAB14, ARL6IP5, PLEKHA3, BTBD3, SBF1, SLC39A10, HNRNPH1, RANBP2, MDC1, PRKCD, ZCCHC14, RSRC2, DCBLD2, PARP1, RHOF, RNF20, GAPDH, POMGNT2,
KIF1C, SDC1, SET, LNX2, TEAD1, HNRNPR, SIPA1L3, ENSG00000241489, PLAU, SMU1, PIGS, FASTKD2, BAG1, PPP2R2D, SLC16A1, IRX2, PALS1, MAPKAPK3, ENSG00000173867, POLR1F, SPINDOC, CHTOP, SETD5, NRDC, NECAP1,
CIAO2A, LOC112694756, ATP13A2, ACACA, FAM120A, INO80D, ATP1B1, WNK1, PRC1, ONECUT2, AZI2, EIF3A, DCAF11, FANCD2, NFIC, MARCHF7, PLEKHB2, NSFL1C, ZBTB35, ENY2, DLG1, PKM, DDX23, TAF4, CLOCK,
MAP4, TP53RK, FLNC, SMARCE1, PDIA3, DDX4, TUBB, TSLIG1, GTF2A1, USP54, COPS6, CS, NSUN2, TOX4, TSC22D2, DNMT1, BAZ1B, MTRFR, TMED10, CDC25B, EIF1B, GSPT1, IARS1, NFRKB, SNRNP70,
SNRPA, FAM20B, TMEM25, COPS2, PHF3, PGRMC1, IVNS1ABP, PPP2CA, ACTN4, CRTAP, TOLLIP, NONO, SHCBP1, IDE, PROSER1, CENPF, SNRPC, BAZ2A, FBXO30, VAPA, PGAM5, TBC1D17, HOMEZ, RETREG1, CEP63,
PRP4K, COX5B, NRDE2, VSIG4, B3GAT3, XRCC5, LRPPRC, SMARCA4, MARCHF5, RPL7A, AXL, TPM4, P3H4, APLP1, EIF4G3, SETD2, DDR1, ARHGAP11A, MEF2D, ECE1, RBM4, TNRC18, CCNF, PRKDC, TPP2,
BUB3, AUP1, CCP110, EXOC5, CLPTM1, GARRE1, MYH9, SPOPL, KMT5A, HDGF, DHX30, NACA, MED29, EFNA1, ADGRL1, MID1IP1, BRPF1, MCM3, RAPGEF2, WWC1, PPARD, RAB22A, MTCH1, MTLN, NAA15,
NSA2, SEMA3A, CKS2, CCNT1, CNN2, SSU72, USP3, ZNF281, ZMIZ1, MAZ, VCP, MDM4, PSMA1, ATP1B3, CUL1, UBN2, ZCRB1, BRD2, EFCAB14, ZBTB33, NUFIP2, CDH24, TNC, PSMC4, PARD6B,
VCPIP1, GGT7, C18orf54, FAT2, ST14, PDAP1, ENSG00000260836, EED, ILF2, KMT2D, UBE2D1, LAMTOR1, DNAJA2, MSANTD3, TNRC6A, HSP90AB1, EEF2, NUCLEOLIN, TMED5, PSMD12, PI4KB, PDLIM1, PPP2R5D, PCGF2, PARP14,
RPL22L1, AIMP2, TAF7, SRRM2, TBC1D14, RNF168, PSME4, GNL3L, LGMN, MFAP1, TMOD3, XBP1, SURF6, ARHGEF37, ENTPD1, GOSR1, NDEL1, PRKAB2, SLC4A1AP, PIP5K1A, NDUFS3, ARID1B, URM1, CCNL1, UCK1,
PAF1, POLG, NUDT5, EDRF1, SMYD5, MYH7, BRI3BP, IPPK, EIF4E2, CCNT2, CELF1, NEK2, SEC24C, NFYA, RPS3, MFN2, DESI2, RAB6A, PIK3CB, CILK1, MANF, NUCB1, TMEM11, HNRNPM, TMEM259,
KLF11, HUS1, EPRS1, DUSP5, NETO2, USP5, CNOT6, ELF2, OSBPL2, NT5C3B, SRSF6, TMEM222, AFAP1, POLD1, LAPTM4A, PSMD2, ELK4, USP46, RBAK, WDR26, TMBIM6, SEPTIN8, RMP64, EIF2S3, PSAP,
NEMP1, CREB1, ACBD3, NDC80, BRK1, RC3H1, TAB2, RCN2, BAIAP2L1, JADE3, SMC2, OSER1, PLRG1, TAF5L, LCP1, ANXA6, TOP3B, ANKHD1-EIF4EBP3, IRF2BPL, MSH6, TENT5C, SMCHD1, UBL3, PTPN23, ZBTB38,
HNRNPK, USP34, KDM6B, ANKRD40, BTF3, CUTA, NEK9, ATP6V1G1, ADGRE5, EIF1, TUBGCP2, SON, ARPC3, CHPT1, NR2C2, STK35, TAF9, TRA2B, EIF2AK3, TP53BP1, UBTF, DYNLL2, PI4K2A, ZNF292, TRIM3,
RPS6, TOB2, PON2, ANGPTL4, HSPBAP1, SUCO, LPP, DCAF1, ATXN1L, NUP153, CPNE1, EEA1, PKD1, COX16, NDUFS1, ARHGAP5, PHC3, PEBP1, TOP1, CPSF1, TSN, HMMR, GNA11, CTCF, MMGT1,
IQGAP3, CALM1, ABCF2, STMN1, STARD7, PITPNB, ENSG00000254692, NOLC1, ENSG00000284292, MYL12A, HNF4G, MVK, SAFB2, PCNA, ARPP19, DCAF8, CERS2, IDH1, ATF7IP, SLC35E1, SMIM12, BCAR3, ZFP62, LDLR, ESCO2,
SAT1, MOGS, KAT6A, KNL1, SLIRP, CHMP4B, CSNK2A1, KLHL18, XRCC6, OTUD7B, LMNB2, BTF3L4, RC3H2, KIF2C, NPLOC4, ZNF652, PRKCSH, SMG1, UBN1, SEMA7A, PPP1R15B, ELF1, ZNF721, ADSL, HMGXB4,
STK24, TPR, SUZ12, EXOSC8, SNIP1, RAP2C, MTFR2, TMA16, FGFR1OP2, KPNA2, UHMK1, CCT5, IMPDH2, STARD3NL, COPZ1, MCMBP, NRP1, SSB, BCL9, RNF41, ARHGAP35, CHD4, FURIN, DR1, MAPK1,
SH2D4A, YWHAQ, EFTUD2, GOLGA2, CYTIP, NANP, WDR45B, CEPT1, BCL11A, USP14, FAF1, RDH10, THRAP3, NFKBIA, TRAM1, CAPZA2, PIBF1, CMIP, EPHX1, BABAM1, CTNNB1, WWTR1, SMARCA2, DOCK5, TCTN3,
HNRNPH3, HIPK2, ETS2, SINHCAF, CIAPIN1, PYGB, FOXJ3, FAT1, PABPC4, BCLAF1, ZNF263, ABCF1, ZZZ3, YTHDF3, KIF11, ARL2BP, VGLL4, KAT6B, BAP1, PTPMT1, GNAS, PLXNB2, VEGFA, CHMP7, CTDP1,
E2F1, STRAP, ARHGEF17, PTX3, FLII, HCFC1, EPOR, FRY, PTTG1IP, LUC7L2, STK40, ZBTB7A, CDC37, RPP14, ALDH18A1, CCDC117, MOB1A, STT3A, NPC2, ARPC2, B4GALT3, ARK2N, QKI, SF3B2, TFRC,
NOP56, KPNB1, XPO4, GOLGB1, RNF216, SNRPF, BNIP3, ZDHHC9, SPCS1, PHF8, RIF1, AHSA1, RPL3, PSEN1, RBM39, PAWR, EPHB4, YTHDF1, BDP1, MBD6, SPG11, LAPTM4B, ZDHHC18, TGM2, BACH1,
MRPS35, FAF2, NMT1, M6PR, DTX3, STRN4, EIF4G2, PRPF3, NAT10, CFL1, NR2F2, SNRNP35, UQCRC2, PPM1G, AIMP1, TLE3, MXRA7, DDRGK1, MIER3, WDR74, HNRNPU, PHAX, SYNE2, NF2, P4HB,
ATP1A1, PAICS, MDFIC, NUP188, TUBA1C, HSP90AA1, AMMECR1L, DCTPP1, TSC2, TAX1BP1, RAB8A, DHX9, FAM216A, RPS11, PCF11, SFPQ, BCOR, MCM2, FDFT1, DDX54, PRR3, NCOA2, ZNF644, UBR7, SMARCA5,
SIRT1, SLC35F5, JMJD1C, RAB7A, THOC2, PPM1A, ZNF451, ADD1, TRIB1, MINDY2, PCDH7, TMEM64, MN1, CLASRP, PENK, EDF1, BAIAP2L2, GNL2, RASSF1, NECTIN1, CRK, KIF20B, BRCA2, PURB, REXO1,
ARID1A, SMARCC2, DAG1, S100A11, PPP2R1A, SMC4, MRPL38, SMG7, ADNP2, RNPS1, OS9, FAM168B, DGCR8, CCDC183, ZFHX3, USP24, ENSG00000258674, ZHX1, PEA15, HAX1, CSDE1, POLQ, NAB2, ZFP36L2, TGIF1,
DNAJC25, NKIRAS2, RGP1, EPC2, PBK, ATMIN, AK2, RPL8, GNPTAB, PCDH1, EIF5A, ACTR2, UTP4, SF1, HNRNPH2, DHX36, MAPKAP1, CDK13, COPB2, ZMYND19, E2F8, ARRDC3, PEG10, GGA3, CDKN1B,
MPHOSPH10, CANX, ADRM1, PCBP2, RPS24, RPN2, PPT2, GIGYF1, CPSF7, SGCB, IDH3B, CNIH1, TIPRL, BLTP2, RBM10, RNF10, UROD, H2BC3, HDLBP, SLC71A1, DSE, CCNB1, TOP2A, YY1, NET1,
GTPBP4, HMGA1, CACTIN, ZNF410, GCN1, SRSF8, RPS19, EID1, GIT1, ELOA, TMEM41B, NIPBL, SLC38A1, C11orf58, FNIP1, SEC16A, PPRC1, CERS6, HARS1, BRCA1, NIPSNAP3A, SPEN, XPO1, FBXO33, SRPRB,
INTS11, MYBL2, GPATCH2, NCOR2, HAPSTR1, UQCRC1, ZNRF3, AFF3, PIGU, SERINC2, PPP1R12A, RPS5, VMP1, CHML, NAA60, POLD2, KIF3B, BRD3, TXNL1, CALR, NCAPD2, CAPN15, FHIP1A, H1-10, ZNF91,
UBXN4, MTRNR2L1, ITGB1, PFDN2, HSP90B1, PDZD8, LARP1, R3HDM1, PSMG1, MARCKS, TRMT1L, PDCD7, APH1A, TCERG1, NHSL3, ATRX, BASP1, MRM2, PIGT, RRP15, PDS5B, ENC1

microRNA: hsa-miR-26b-3p
